# PMC5364060-NIHMS808256-supplement-supp table1.xlsx-ES Pathway Up - Genes-Apoptosis

Organism: Homo sapiens
Source: Enrichr library Rummagene signatures
Set type: gene sets mined from supplementary tables of open-access papers
Resource: https://rummagene.com/

Labelled up (50):
ATF3 BAX BCL2L1 BNIP3L BRCA1 BTG2 BTG3 CASP1 CASP3 CASP4 CASP5 CASP7 CASP9 CD38 CDC25B CDK2 CDKN1A CFLAR CLU CREBBP DAP DNM1L EBP ERBB2 ERBB3
FDXR GCH1 GNA15 GPX4 GSR HGF HSPB1 IER3 IFITM2 IFITM3 IGF2R KRT18 LMNA PLCB2 PRF1 RELA SATB1 SLC20A1 SOD2 SPTAN1 SQSTM1 TIMP2 TNFRSF12A TSPO WEE1

Study: PMC5364060
